GOBP_NOREPINEPHRINE_METABOLIC_PROCESS
Mus musculus, MSigDB 2026.2.Mm, GO biological process

norepinephrine metabolic process

Exact source: GO:0042415

Members (17):
- Pnmt (phenylethanolamine-N-methyltransferase)
- Rtl4 (retrotransposon Gag like 4)
- Gata3 (GATA binding protein 3)
- Epas1 (endothelial PAS domain protein 1)
- Insm1 (insulinoma-associated 1)
- Rnf180 (ring finger protein 180)
- Th (tyrosine hydroxylase)
- Hand2 (heart and neural crest derivatives expressed 2)
- Spr (sepiapterin reductase)
- Ednra (endothelin receptor type A)
- Kl (klotho)
- Dbh (dopamine beta hydroxylase)
- Prkn (parkin RBR E3 ubiquitin protein ligase)
- Comt (catechol-O-methyltransferase)
- Ly6e (lymphocyte antigen 6 family member E)
- Slitrk1 (SLIT and NTRK-like family, member 1)
- Atp7a (ATPase, copper transporting, alpha polypeptide)
